ERK1 and ERK2 cascade
Rattus norvegicus, Gene Ontology annotations

A MAPK cascade containing at least the ERK1 or ERK2 MAP kinases. It starts with the activation of a MAP3K, and the consecutive activation of a MPK2K and of ERK1 or ERK2. The cascade can also contain an additional tier: the upstream MAP4K. The kinases in each tier phosphorylate and activate the kinase in the downstream tier. The ERK1/ERK2 cascade is activated by mitogens, growth factors, G protein-coupled receptors, and results in cellular responses such as cell proliferation, cell differentiation and development.

Identifier: GO:0070371
Synonyms: ERK1 and ERK2 signaling pathway; ERK1 and ERK2 signalling pathway; ERK1/2 cascade; extracellular signal-regulated kinase 1/2 (ERK1/2) cascade; extracellular signal-regulated kinase 1/2 cascade
Parent terms: is a MAPK cascade
Aspect: biological process
Evidence codes: IDA direct assay; IEA electronic annotation; IGI genetic interaction; IMP mutant phenotype; ISO sequence orthology; ISS sequence or structural similarity

Genes annotated directly (22):
- Agt (angiotensinogen): involved in, IDA PMID:21367774
- Cckbr (cholecystokinin B receptor): involved in, IMP PMID:17226751
- Ccl11 (C-C motif chemokine ligand 11): involved in, IGI with Rac1 PMID:12413953
- Ccr3 (C-C motif chemokine receptor 3): involved in, IGI with Rac1 PMID:12413953
- Ctsh (cathepsin H): involved in, ISS; IEA; ISO
- Cxcr2 (C-X-C motif chemokine receptor 2): involved in, IMP PMID:27879294
- Eno1 (enolase 1): involved in, IDA (occurs in cardiac myoblast) PMID:15459207
- Grb10 (growth factor receptor bound protein 10): acts upstream of or within negative effect, ISO
- Grin1 (glutamate ionotropic receptor NMDA type subunit 1): involved in, IMP PMID:37368488
- Htr2b (5-hydroxytryptamine receptor 2B): involved in, ISS; ISO
- Kars1 (lysyl-tRNA synthetase 1): involved in, IMP PMID:19524539; IEA; ISO
- Lrp1 (LDL receptor related protein 1): involved in, IMP PMID:37368488
- Map2k2 (mitogen activated protein kinase kinase 2): acts upstream of or within, ISO | involved in, ISO
- Mapk1 (mitogen activated protein kinase 1): acts upstream of or within, ISO | involved in, IMP PMID:19524539; ISO
- Mir504 (microRNA 504): acts upstream of or within positive effect, ISO
- Oxtr (oxytocin receptor): involved in, IMP PMID:10497238
- Prnp (prion protein): involved in, IMP PMID:37368488
- Ptafr (platelet-activating factor receptor): involved in, IDA PMID:16920964
- Ptger4 (prostaglandin E receptor 4): involved in, IDA PMID:19233324
- Smad4 (SMAD family member 4): involved in, IMP PMID:11401854
- Sox9 (SRY-box transcription factor 9): involved in, ISS; IEA; ISO
- Zfp36l1 (zinc finger protein 36, C3H type-like 1): involved in, ISS; ISO

Genes annotated directly: acts upstream of or within, ISO (14):
Atp1a3, Cd2ap, Dbndd2, Fam3c, Fbxo21, Fgfr3, Gpr146, Hesx1, Hspa12b, Inppl1, Iqgap3, Map2k1, Mapk3, Ywhaz

Genes annotated directly: involved in, ISO (6):
- Lgals5 (galectin 5)
- Myc (MYC proto-oncogene, bHLH transcription factor)
- Fgf23 (fibroblast growth factor 23)
- Egf (epidermal growth factor)
- Mos (MOS proto-oncogene, serine/threonine kinase)
- Cntnap2 (contactin associated protein 2)

Genes annotated directly: involved in, IEA; ISO (5):
- Edn1 (endothelin 1)
- Fgf10 (fibroblast growth factor 10)
- Zfp36l2 (zinc finger protein 36, C3H type-like 2)
- Wnk4 (WNK lysine deficient protein kinase 4)
- Itgav (integrin subunit alpha V)

Shown not to apply (1):
- Apoa1 (apolipoprotein A1): involved in, ISO
